# Agranular insular area, dorsal part, layer 5

Organism: Mus musculus
Source: Enrichr library Allen Brain Atlas
Set type: genes expressed above or below the brain average in a brain structure
Resource: http://www.brain-map.org/

Up-regulated or higher (301):
4833439L19Rik, Aasdhppt, Abcf1, Abl1, Acap3, Acbd6, Aco1, Actl6b, Actr2, Actr3, Acvr1b, Adam10, Adamts9, Aff3, Aga, Akap6, Akirin1, Alg6, Ankra2, Ankrd13c, Ankrd34a, Ap1g1, Ap3s1, Apom, Arfgef1,
Arhgap19, Arhgap25, Armc8, Asah1, Asb7, Atxn7l3b, B4galt6, Bcas2, Bcat2, Bmp8a, Bnip3, Bnip3l, Bok, Bpnt1, C10ORF90, C11ORF57, C1ORF185, C5ORF52, Cacna1b, Cask, Ccdc116, Ccdc25, Ccdc59, Ccin, CCL21,
Cdh10, Cdipt, Cdyl2, Cep250, Chac1, Chmp1a, Chmp4c, Chsy3, Ciao2a, Clspn, Cnnm3, Cnot1, Cnot7, Col19a1, Col4a2, Col9a2, Cops8, Cox19, Cpsf3, Ctdp1, Cwc25, Cxxc5, Cyb5b, Cyba, Cyfip2,
Ahrr, Cyrib, D130043K22Rik, Dab2ip, Ddost, Dhx34, Dhx57, Diablo, Disc1, Dkk2, Dnaaf5, Dnmbp, Dock3, Dsg2, Dstn, Dusp3, Dut, Dyrk1a, Eefsec, Egr4, Ehbp1, Eipr1, Emid1, Ephb6, Epn2,
Etnk2, Evi2b, Exoc8, Exosc2, Fam110c, Fat3, Fbxl2, Fbxl3, Fbxo42, Fcer2a, Fgfr1op2, Fjx1, Fli1, Gadl1, Gask1a, Gbp5, Gcc1, Gdf1, Gfra2, Gins1, Gipc1, Gjb4, Gng2, Golga4, Golm2,
Gripap1, Grm3, Gtf2h3, Hace1, Hdhd5, Hes5, Hgs, Hmgcr, Hnrnpf, Hs3st2, Htr2a, Il17a, Ino80, Kat2a, Kcna6, Kctd11, Kiss1, Klhl36, Klk5, Klk9, Lamb3, Lasp1, Leng9, Lgals12, Lins1,
LOC100129361, LOC102723545, Lrriq1, LTO1, Marchf5, Med11, Hgf, Mocs2, Mon1b, Mrpl27, Mrpl44, Mtpn, Muc15, Myl4, Myrip, Naa16, Naa25, Nagk, Nanos2, Ndst1, Ndst2, Ndufa2, Ndufc2, Npas4, Nt5c,
Nudcd3, Omg, OR1S1, Or6f1, Oxsm, P2rx7, Pacs1, Pdia3, Pdia5, Pdlim5, Pdlim7, Pex5, Phf12, Phyh, Pik3r1, Pik3r5, Pir, Pkdrej, Pkn1, Pld4, Plk4, Plod2, Plpp7, Polr2k, Polr3h,
Pon3, Pou2f2, Ppfia3, Ppm1g, Ppp1r35, Ppp2cb, Ppp2r2c, Psmb6, Ptbp1, Ptf1a, Ptpn1, Ptrh1, Rab12, Rab7, Ralbp1, Rbm18, Rbm19, Rbm26, Rbm6, Rcan1, Rdh12, Rhag, Riok3, Riox2, Rnf130,
Rock1, Rock2, Rufy4, Rusc2, Sart1, Sart3, Sbno1, Scn11a, Scrg1, Sdk1, Sel1l, Sema4f, Serpinb12, Sgip1, Sh3bp5l, Sh3gl3, Shisa5, Siglecg, Six1, Slc25a43, Slc49a4, Slitrk5, Smpd1, Smyd3, Snx13,
Sox18, Spire1, Srr, Ssbp3, St6gal2, Sumo1, Susd5, Tax1bp1, Tbrg1, Tfpt, Tgif2lx1, Thoc3, Thra, Tmeff1, Tmem11, Tmem120b, Tmem14a, Tmem63c, Tmem64, Tnnc1, Tnr, Tor1aip1, Tor1aip2, Tpd52, Trak2,
Trappc2l, Trappc6b, Trim14, Trim26, Trp53inp1, Ttc7, Tyrobp, Ubxn6, Ucp1, Urgcp, Usp10, Utp25, Vkorc1l1, Vmp1, Vps37a, Vps52, Vps8, Vta1, Wdr4, Wnt11, Wsb2, Zc3h6, Zdhhc9, Zfp366, Zfp647,
Zfr

Down-regulated or lower (300):
AIM1, Lvrn, Itga3, Sparc, Cln6, Npr1, Ccdc137, Coq7, Itga2, Elf2, Mier1, Grid2ip, Slc16a3, C1ORF52, Wnt2b, Atp5pf, Crebl2, Clec14a, Rinl, Eml3, Ptch1, ZNF567, Junb, Pafah1b3, Cyb561d2,
Gpha2, ZNF502, Ltb4r1, Phf20, Padi2, Arfip1, Rchy1, Otop3, Dnajb13, Actr5, ZNF726, Lrat, Trpm3, Dmp1, Tspan10, Nrf1, Manba, Vpreb3, Get1, Tmem45b, Hmgcs2, Txnrd1, S100a16, Rpusd4, Slc29a1,
ZNF566, D2hgdh, Hepacam, Pde6b, Lmbr1l, Pgghg, Lpar6, Magel2, Taok2, Htr2b, Vcl, Or13j1, Ghr, Chrm5, ERVFRD-1, F3, Csrp1, Pigt, Fam184a, Sh3tc2, Srebf1, Glp1r, Elof1, Pim3, Slc11a2,
Rcan3, Vgll1, Grb10, Osr2, Id1, Gcsh, Bpifa1, Snx22, C1ql2, Dlk1, Parp16, Csrp2, Sil1, Tnfrsf13c, Amy2b, Igsf10, Klk6, Zc3hav1, Serping1, Cdkl4, Suv39h2, Gabra2, Cd69, Cfd, Or4n5,
Glra1, Copb2, Krtdap, Amigo2, Il17rb, Ifi35, Mxra8, Clic6, Atp13a4, Gpr149, Fsip1, Daam2, Depdc1a, Limk1, Shd, Chtf18, Pde1c, C19ORF38, Zfp521, Cachd1, Mmp15, Pabpc5, Cav1, Mustn1, Mtm1,
Lgals2, Nfkbid, Wdr31, Tjp3, Or56a4, Fcf1, Sema5b, Tmem106c, Cyp26b1, Mfsd6l, Pmp22, Heatr6, Sgcg, Pigh, Eci1, Prr18, Ndufc1, Tanc1, Vwa1, Phldb2, Arhgef10, Aqp4, Rassf4, Trim28, Ldlr,
C2ORF61, Spint2, UTP14C, Rcbtb2, Adap2, Glul, Orc3, Wnt6, Pank2, Atp11c, Cmtm5, Krt81, Higd1a, Unc5b, Gatm, Apeh, Mgp, Mtmr10, B3gnt5, Gmps, Tespa1, Tmem38b, Pabir2, Mmp14, Pdcl3,
Pbxip1, Tacr3, TAS2R41, Rgs16, Cfl2, Ttyh2, Tmprss11f, Vsig10, Slc29a4, Itih3, Nr1h3, Pla2g7, Ccl25, Lax1, Bicc1, Slc25a34, Fam170b, Ces4a, Dlec1, Smtn, Tbc1d16, Tmprss12, Atad5, Mmel1, Spag8,
Or1j1, Tmx1, Naga, Itgb1bp1, Adam11, Rec8, Glb1l3, Thsd4, Or52l1, Wbp2nl, Prss42, Mogat1, Slc38a4, Gast, Sox6, Col6a6, Cdc45, Il7r, Upf2, C17ORF74, Sp1, Crygn, Sntb1, Ell3, Lrrc3c,
Col4a5, Mapk15, Pde6c, Wnt8b, SERPINB1, Serpind1, ZNF627, Gdf11, Kcp, Pappa, Tex11, Jpt2, Slc18a2, Ikzf2, Serpinf1, Odf1, Stx18, C16ORF54, Spink8, P2rx6, Ano7, Selenov, Prrx2, Hormad1, Mageh1,
Cubn, C2ORF81, Fancc, G6pdx, Cp, Mki67, Kcnd3, TAS2R16, Sgpp2, Tifa, Gjb6, Vegfd, Vwce, Or14j1, Slc17a6, Baiap3, Eno4, Lyrm1, Lrig1, Fam174a, Pax7, Igf2, Tspan6, Lgsn, Gfap,
Ece2, Dhrs7c, Lmx1b, Creb3l1, Ttk, Tspan8, Slc4a9, Klrg2, KIAA1804, Cat, C2, Hopx, Kif18b, Bpifc, Hc, Slc4a2, Chd7, Spo11, Lhx5, Tmem239, Tube1, Rasgrp3, Lgi4, Ints9, Ptgds
